# HDAC2 (histone deacetylase 2)

Organism: Homo sapiens
Source: TFLink, small-scale evidence

Targets (32):
- SNAI2 (snail family transcriptional repressor 2): chromatin immunoprecipitation assay, inferred by curator [GTRD, ReMap, TRRUST]; PMID 29087512, 29126285, 27924024, 23836662
- PHB1 (prohibitin 1): chromatin immunoprecipitation assay, inferred by curator [GTRD, ReMap, TRRUST]; PMID 27924024, 29087512, 29126285, 21152868
- DELEC1 (deleted in esophageal cancer 1): chromatin immunoprecipitation assay, inferred by curator [GTRD, TRRUST]; PMID 21317427, 29087512, 27924024
- IGF1 (insulin like growth factor 1): chromatin immunoprecipitation assay, inferred by curator [GTRD, ReMap, TRRUST]; PMID 29126285, 29087512, 18193094, 27924024
- TWIST1 (twist family bHLH transcription factor 1): chromatin immunoprecipitation assay, inferred by curator [GTRD, ReMap, TRRUST]; PMID 29087512, 29126285, 27924024, 23836662
- GRM2 (glutamate metabotropic receptor 2): chromatin immunoprecipitation assay, inferred by curator [GTRD, ReMap, TRRUST]; PMID 29126285, 29087512, 22864611, 27924024
- CDKN1A (cyclin dependent kinase inhibitor 1A): chromatin immunoprecipitation assay, inferred by curator [GTRD, TRRUST]; PMID 20190809, 29087512, 27924024
- APAF1 (apoptotic peptidase activating factor 1): chromatin immunoprecipitation assay, inferred by curator [GTRD, ReMap, TRRUST]; PMID 29087512, 29126285, 27924024, 18834886
- COL1A2 (collagen type I alpha 2 chain): chromatin immunoprecipitation assay, inferred by curator [GTRD, ReMap, TRRUST]; PMID 29087512, 16464847, 29126285, 27924024
- CAD (carbamoyl-phosphate synthetase 2, aspartate transcarbamylase, and dihydroorotase): chromatin immunoprecipitation assay, inferred by curator [GTRD, ReMap, TRRUST]; PMID 29126285, 29087512, 14559996, 27924024
- ALOX5 (arachidonate 5-lipoxygenase): chromatin immunoprecipitation assay, inferred by curator [GTRD, ReMap, TRRUST]; PMID 29126285, 29087512, 21883892, 27924024
- BMP7 (bone morphogenetic protein 7): chromatin immunoprecipitation assay, inferred by curator [GTRD, ReMap, TRRUST]; PMID 17452977, 29087512, 29126285, 27924024
- CXCL8 (C-X-C motif chemokine ligand 8): inferred by curator [TRRUST]; PMID 11564889, 29087512, 19411311
- CDH1 (cadherin 1): chromatin immunoprecipitation assay, inferred by curator [GTRD, ReMap, TRRUST]; PMID 29126285, 21685935, 20714342, 29087512, 27924024, 19706751
- DAND5 (DAN domain BMP antagonist family member 5): chromatin immunoprecipitation assay, inferred by curator [GTRD, ReMap, TRRUST]; PMID 21636851, 29087512, 29126285, 27924024
- MYCN (MYCN proto-oncogene, bHLH transcription factor): chromatin immunoprecipitation assay, inferred by curator [GTRD, ReMap, TRRUST]; PMID 15382088, 29087512, 29126285, 27924024
- KLF4 (KLF transcription factor 4): chromatin immunoprecipitation assay, inferred by curator [GTRD, ReMap, TRRUST]; PMID 29087512, 29126285, 27924024, 19486889
- SP1 (Sp1 transcription factor): chromatin immunoprecipitation assay, inferred by curator [GTRD, TRRUST]; PMID 21636851, 29087512, 27924024
- DNMT1 (DNA methyltransferase 1): chromatin immunoprecipitation assay, inferred by curator [GTRD, ReMap, TRRUST]; PMID 29126285, 29087512, 22328086, 27924024
- CCNE1 (cyclin E1): chromatin immunoprecipitation assay, inferred by curator [GTRD, ReMap, TRRUST]; PMID 29087512, 29126285, 27924024, 22214847
- MYC (MYC proto-oncogene, bHLH transcription factor): chromatin immunoprecipitation assay, inferred by curator [GTRD, ReMap, TRRUST]; PMID 29126285, 29087512, 20493879, 27924024
- TGFBR2 (transforming growth factor beta receptor 2): chromatin immunoprecipitation assay, inferred by curator [GTRD, ReMap, TRRUST]; PMID 29087512, 29126285, 27924024, 19088080
- VEGFA (vascular endothelial growth factor A): chromatin immunoprecipitation assay, inferred by curator [GTRD, ReMap, TRRUST]; PMID 29087512, 29126285, 27924024, 23926105
- MUC5AC (mucin 5AC, oligomeric mucus/gel-forming): inferred by curator [TRRUST]; PMID 29087512, 22798432
- CCL2 (C-C motif chemokine ligand 2): chromatin immunoprecipitation assay, inferred by curator [GTRD, ReMap, TRRUST]; PMID 29087512, 22679019, 29126285, 27924024
- CD1D (CD1d molecule): inferred by curator [TRRUST]; PMID 22419072, 29087512
- DFFB (DNA fragmentation factor subunit beta): chromatin immunoprecipitation assay, inferred by curator [GTRD, ReMap, TRRUST]; PMID 29126285, 29087512, 14559996, 27924024
- BHLHE40 (basic helix-loop-helix family member e40): chromatin immunoprecipitation assay, inferred by curator [GTRD, ReMap, TRRUST]; PMID 29087512, 21317427, 29126285, 27924024
- TNFSF10 (TNF superfamily member 10): chromatin immunoprecipitation assay, inferred by curator [GTRD, TRRUST]; PMID 29087512, 27924024, 23630076
- TP63 (tumor protein p63): inferred by curator [TRRUST]; PMID 21317427, 29087512
- FZR1 (fizzy and cell division cycle 20 related 1): chromatin immunoprecipitation assay, inferred by curator [GTRD, ReMap, TRRUST]; PMID 29126285, 21685935, 20714342, 29087512, 27924024, 19706751
- CALD1 (caldesmon 1): chromatin immunoprecipitation assay, inferred by curator [GTRD, ReMap, TRRUST]; PMID 29126285, 29087512, 14559996, 27924024
